Relations of Homo sapiens PPARD in curated interaction databases, through Pathway Commons

PPARD interacts with ABCF3 (BioGRID) [PMID 33961781]; ACACB (BioGRID) [PMID 33961781]; ANAPC7 (BioGRID) [PMID 33961781]; APAF1 (BioGRID) [PMID 33961781]; ARAP3 (BioGRID) [PMID 33961781]; ARHGEF1 (BioGRID) [PMID 33961781]; BCL6 (BIND/HPRD) [PMID 12970571]; BRAT1 (BioGRID) [PMID 33961781]; CEP350 (BIND/BioGRID) [PMID 15615782]; CHTF18 (BioGRID) [PMID 33961781]; CREBBP (IntAct) [PMID 21775429]; CUL7 (BioGRID) [PMID 33961781]; DNMBP (BioGRID) [PMID 33961781]; DUT (HPRD) [PMID 8910358]; DVL2 (BioGRID) [PMID 33961781]; EHMT2 (BioGRID) [PMID 33961781]; EP300 (BioGRID/HPRD) [PMID 10567538, 16930961, 18797151]; ERF (BioGRID) [PMID 33961781]; ETV3 (BioGRID) [PMID 33961781]; FANCA (BioGRID) [PMID 33961781]; FBXO7 (BioGRID) [PMID 33961781]; FOXK2 (BioGRID) [PMID 33961781]; GADD45B (HPRD) [PMID 10872826]; GADD45G (BioGRID/HPRD) [PMID 10872826]; GLUL (BIND/BioGRID) [PMID 15604093].
PPARD interacts with GTF3C3 (BioGRID) [PMID 33961781]; HAUS5 (BioGRID) [PMID 33961781]; HDAC1 (BioGRID/HPRD) [PMID 11867749, 18037904]; HDAC2 (IntAct/BioGRID/HPRD) [PMID 11867749, 25241761]; HDAC3 (BioGRID/HPRD) [PMID 11867749, 12943985]; HDAC4 (BioGRID) [PMID 12943985]; HDAC7 (BIND/HPRD) [PMID 12970571]; HMGCS1 (BioGRID) [PMID 19953087]; HOOK3 (BioGRID) [PMID 33961781]; HSP90AA1 (BioGRID) [PMID 12962497, 22939624]; HSP90AB1 (IntAct) [PMID 22939624]; HTT (IntAct) [PMID 32814053]; IFT122 (BioGRID) [PMID 33961781]; IFT140 (BioGRID) [PMID 33961781]; IQGAP3 (BioGRID) [PMID 33961781]; ITGB5 (BIND/BioGRID) [PMID 15604093]; KCTD9 (BIND) [PMID 15604093]; KDM1A (IntAct/BioGRID) [PMID 23455924]; KIAA1671 (BioGRID) [PMID 33961781]; KNL1 (BioGRID) [PMID 33961781]; KRTAP10-3 (BioGRID) [PMID 25416956]; KRTAP10-7 (IntAct/BioGRID) [PMID 25416956]; LMNA (IntAct) [PMID 32814053]; MCM3AP (BioGRID) [PMID 33961781]; MDM2 (IntAct/BioGRID) [PMID 26186194, 28514442, 33961781].
PPARD interacts with MDM4 (IntAct/BioGRID) [PMID 26186194, 28514442, 33961781]; MEX3D (BioGRID) [PMID 33961781]; N4BP2L2 (BioGRID) [PMID 33961781]; NAB2 (BioGRID) [PMID 33961781]; NACC2 (BioGRID) [PMID 33961781]; NCOA1 (BIND/IntAct/BioGRID) [PMID 15001550, 15604093, 15888456, 16930961, 21775429]; NCOA2 (IntAct/BioGRID) [PMID 16930961, 21775429]; NCOA3 (BioGRID) [PMID 15001550, 15888456]; NCOR1 (IntAct/BioGRID/HPRD) [PMID 11867749, 11903058, 15001550, 21775429]; NCOR2 (BIND/BioGRID/HPRD) [PMID 11867749, 12970571, 15001550]; NPRL3 (BioGRID) [PMID 33961781]; NR0B2 (BIND/BioGRID/HPRD) [PMID 15604093]; NR1H2 (IntAct/BioGRID) [PMID 15722453]; NR1H3 (IntAct/BioGRID) [PMID 15722453]; NRIP1 (HPRD) [PMID 15001550]; NSMCE4A (BioGRID) [PMID 26186194, 33961781]; OTUD3 (BioGRID) [PMID 35675826]; PDXDC1 (BioGRID) [PMID 33961781]; PEBP1 (HPRD) [PMID 15001550]; POLD1 (BioGRID) [PMID 33961781]; POLE (BioGRID) [PMID 33961781]; PPARGC1A (IntAct/BioGRID) [PMID 19596656, 21775429]; PPIP5K1 (BioGRID) [PMID 33961781]; PRDX6 (BIND/BioGRID/HPRD) [PMID 15604093]; PRMT3 (IntAct/BioGRID) [PMID 23455924].
PPARD interacts with PROX1 (BIND/BioGRID/HPRD) [PMID 15604093]; PSMC5 (BIND/BioGRID) [PMID 15604093]; PSMD14 (BioGRID) [PMID 30745168]; PSMG1 (BioGRID) [PMID 18793612]; RAD17 (BioGRID) [PMID 33961781]; RANBP9 (BIND/BioGRID/HPRD) [PMID 15604093]; RELA (BioGRID) [PMID 18037904]; RGL3 (BioGRID) [PMID 33961781]; RHPN2 (BioGRID) [PMID 33961781]; RIC8B (BioGRID) [PMID 26186194]; RICTOR (BioGRID) [PMID 33961781]; RIGI (BioGRID) [PMID 32513696]; RIN1 (BioGRID) [PMID 33961781]; RNF31 (IntAct/BioGRID) [PMID 26186194, 28514442, 33961781]; RXRA (BIND/BioGRID/HPRD) [PMID 15604093, 15888456, 19756148, 22205725, 34081964]; RXRB (BIND/BioGRID/HPRD) [PMID 15604093, 22205725]; RXRG (BIND/BioGRID/HPRD) [PMID 15604093, 22205725]; SAMD1 (BioGRID) [PMID 33961781]; SHMT2 (BioGRID) [PMID 15604093]; SMAD9 (IntAct/BioGRID/HPRD) [PMID 15231748]; SMG8 (BioGRID) [PMID 33961781]; SPEN (BioGRID/HPRD) [PMID 11867749]; SPRED1 (IntAct) [PMID 32814053]; SRC (HPRD) [PMID 15001550]; STAT1 (BioGRID) [PMID 26504087].
PPARD interacts with STAT3 (IntAct/BioGRID) [PMID 25814554]; STXBP4 (BioGRID) [PMID 33961781]; SYMPK (BioGRID) [PMID 33961781]; TBCD (BioGRID) [PMID 33961781]; TBL3 (BioGRID) [PMID 33961781]; TCAF1 (BioGRID) [PMID 33961781]; TCF7L2 (BioGRID) [PMID 33961781]; TELO2 (BioGRID) [PMID 33961781]; TNP1 (BioGRID) [PMID 21967852]; TONSL (BioGRID) [PMID 33961781]; TRIM25 (BioGRID) [PMID 29117863]; TRIM32 (BioGRID) [PMID 33961781]; TRMT6 (IntAct/BioGRID) [PMID 26186194, 28514442, 33961781]; TTF2 (BioGRID) [PMID 33961781]; TUBA1A (BioGRID) [PMID 33961781]; TUBB3 (IntAct/BioGRID) [PMID 28514442]; UBB (IntAct/BioGRID) [PMID 26186194, 28514442, 33961781]; USP34 (BioGRID) [PMID 33961781]; VCPIP1 (BioGRID) [PMID 33961781]; VHL (BioGRID) [PMID 32589900]; ZNF837 (IntAct/BioGRID) [PMID 32296183]; ZNG1C (BioGRID) [PMID 33961781].